Organism: Rattus norvegicus
Source: Rat Genome Database disease ontology annotations
Evidence codes: ISO sequence orthology

Genes annotated directly (2):
- Nop10 (NOP10 ribonucleoprotein): ISO from OMIM; ISO from ClinVar PMID:25741868
- Slc39a13 (solute carrier family 39 member 13): ISO from CTD; ISO from OMIM; ISO from ClinVar PMID:18513683; 1 more

Disease: Ehlers-Danlos syndrome spondylodysplastic type 3
An Ehlers-Danlos syndrome that has material basis in homozygous mutation in the zinc transporter gene SLC39A13 on chromosome 11p11 and that is characterized by short stature, hyperelastic skin and hypermobile joints, protuberant eyes with bluish sclerae, finely wrinkled palms, and characteristic radiologic features.
Identifier: DOID:0080739
Synonyms: EHLERS-DANLOS SYNDROME, SPONDYLOCHEIRODYSPLASTIC TYPE; SCD-EDS; SCDEDS; SLC39A13-RELATED CONDITION; spondylocheirodysplasia, Ehlers-Danlos syndrome-like
Parent terms: is a Ehlers-Danlos syndrome; is a osteochondrodysplasia
